Organism: Homo sapiens
Source: ChEA3 tissue library, colon
Content: genes co-expressed with the factor in samples of this tissue

Co-expressed genes (300):
TRIM37 ALKBH8 TMEM237 POT1 NUDCD1 FANCB DHX40 AASDHPPT ZNF146 CKAP5 YEATS4 SLC39A6 SMC3 WDCP NCAPG2 ICE1 RFC3 NCAPD3 RPE WDHD1 BTF3L4 C4orf46 PRIM1 XRCC5 GLMN
DCAF13 INTS13 HNRNPR PLK4 SUPT16H FANCI NUP160 CDC7 EIF2S1 PPAT SUV39H2 PTPN11 POLR1B SSX2IP TIPIN XRN2 RRP15 NOC3L PCGF6 SLC39A10 CBX3 RFC1 ZNF416 CDK1 NEDD1
ERGIC2 TTK EXTL2 TAF2 MCM10 HAUS6 GNPDA2 RPAP3 BUB1 EXO1 RIOK1 ZMYM1 IPO7 RACGAP1 MTNAP1 FZD6 CAMSAP1 TRMT10C NAA35 CKAP2 ZFP1 KIF18A G3BP1 SNRNP48 MAD2L1
SF3A3 UTP18 ZNF473 PLEKHA8 TFAM BUB1B MSH2 OLA1 PRPF4 KDM1A RCBTB1 CDC6 DCLRE1A CDCA7L NCAPG XPO5 BLM RSL24D1 CHEK1 GTF3C3 ARL13B MSL3B ARMC1 CIP2A CCT3
POLR3F NEIL3 ZFAND1 DDIAS FXR1 MND1 NEMP1 PSIP1 ARHGAP11A CBX1 TOPBP1 SLF1 CSE1L NUP205 WDR36 DSCC1 PGBD1 ATAD2 POLA1 RFC4 ELP1 PFN2 RBBP8 PACC1 DDX21
GTF3C4 CENPF NANP POLR1F ZNF770 DTL KIF14 CDCA2 FYTTD1 MATR3 KLHL23 CCT8 COPS2 PHKA1 SMIM13 POLR2B EXOC5 SUZ12 LANCL1 CCT6A KIF4A ANLN KNSTRN FBXO45 THNSL1
HOXC13 SASS6 ABCF2 NUF2 WDR3 CDK7 CEP55 BAZ1B GEMIN5 AADAT EEF1AKMT2 PAIP1 HSDL1 GMPS GTPBP4 USP1 RBAK FIGNL1 RPF2 DARS1 MBLAC2 FAM133B CENPE JADE3 CDCA4
TRIM23 DEPDC1 PRC1 CBX8 AHCTF1 CBX2 HEATR1 MCMBP OBI1 RPS6KB1 FEN1 ZNF286A MCTS2 AP3M2 DHX9 PMS2 WDR43 SOCS7 RMP64 PBK EIF3E RPP40 MCM6 ASNSD1 PGM2
RNMT TRIP13 ZNF367 SENP1 RAD51AP1 ZNF138 SMG8 GFM2 SMAD5 ZNF280C DDX10 U2SURP NUP58 POLR2M ANKRD27 TRUB1 FAM241B ZNF572 NUDT21 DCTN4 NDC80 KIF23 DEPDC1B TCFL5 TBK1
AGBL5 VMA21 MTREX CWC27 DLGAP5 ZNF860 IPO5 MNAT1 CENPI RRAGB EME1 CAND1 WDR75 RPRD1A SERBP1 HBS1L KIF11 SMARCAD1 CDC45 HS2ST1 KIAA1143 MRM2 CDK2 CLSPN LRRC58
DBF4 NKAPD1 RABEP1 KNL1 NUSAP1 CBFB ALS2 NUP155 ZBTB39 NUP98 CCDC138 TRIM33 SINHCAF CCT4 RNGTT TXNRD3 WDR76 DENR SSB RRP1B INTS7 IARS1 SAMD15 CENPH PUS7
MED21 ZNF749 TNPO3 SET TXLNG CSTF3 PFKM CEP72 GLO1 MTHFD2 NONO MAK16 MIS18A ANAPC1 COPS8 LMBR1 DNAJC6 CCT5 SART3 MCM2 FIRRM NMD3 RLIG1 CKAP2L MASTL

Transcription factor: MSANTD4 (Myb/SANT DNA binding domain containing 4 with coiled-coils)
